IGR39 SKIN
Homo sapiens, Enrichr library Cancer Cell Line Encyclopedia

Set type: genes highly expressed in a cancer cell line relative to other lines
Resource: https://portals.broadinstitute.org/ccle/home

Genes (32):
- LMF2 (lipase maturation factor 2)
- TMEM201 (transmembrane protein 201)
- COL15A1 (collagen type XV alpha 1 chain)
- MKX (mohawk homeobox)
- ADRA1D (adrenoceptor alpha 1D)
- MAGEC2 (MAGE family member C2)
- IL7R (interleukin 7 receptor)
- MYPN (myopalladin)
- ANKRD55 (ankyrin repeat domain 55)
- AJAP1 (adherens junctions associated protein 1)
- LOC100505572
- PCSK2 (proprotein convertase subtilisin/kexin type 2)
- ZNF526 (zinc finger protein 526)
- ZNF280A (zinc finger protein 280A)
- ODAD2 (outer dynein arm docking complex subunit 2)
- NTN3 (netrin 3)
- NSAP11
- VGLL2 (vestigial like family member 2)
- CDH4 (cadherin 4)
- NTF3 (neurotrophin 3)
- PTPRB (protein tyrosine phosphatase receptor type B)
- PKMYT1 (protein kinase, membrane associated tyrosine/threonine 1)
- SEMA3D (semaphorin 3D)
- KCNE4 (potassium voltage-gated channel subfamily E regulatory subunit 4)
- VIT (vitrin)
- ISLR2 (immunoglobulin superfamily containing leucine rich repeat 2)
- BAIAP2L2 (BAR/IMD domain containing adaptor protein 2 like 2)
- C1QTNF2 (C1q and TNF related 2)
- CATSPERT (catsper channel auxiliary subunit tau)
- TSPYL3 (TSPY like 3)
- AK5 (adenylate kinase 5)
- IDO1 (indoleamine 2,3-dioxygenase 1)
